Gene list: Renal cell carcinoma 4
Species: Homo sapiens
Database: Enrichr library Rare Diseases AutoRIF ARCHS4 Predictions
Set type: genes associated with a disease
Resource: https://amp.pharm.mssm.edu/geneshot/

Genes (200):
ABCC1, ABCD1, ADORA2A, AMDHD2, AMPD3, ANAPC2, ANXA11, AP1B1, AP5B1, AP5Z1, APH1A, ARAP1, ARHGAP4, ARHGEF11, ARHGEF2, ARID5A, ATP13A1, ATXN2L, BCL3, CAPN15, CAPZB, CCDC71, CCR5, CD4, CEBPB,
CH507-9B2.1, CHMP4B, CHPF2, CLASRP, CLCN7, CMTR1, CRTC2, CSK, CSNK1G2, CTDSP1, CTSZ, CYBA, CYTH1, DCAF15, DENND4B, DHX58, DNM2, DOT1L, DPP7, EFHD2, EHBP1L1, EHD1, ELF4, ELL, EMILIN2,
EML3, FBRS, FCGRT, FLII, FMNL1, FURIN, GAA, GAK, GBP2, GMIP, GNAI2, GNB2, GPR84, GRAMD1A, GRINA, GRK2, GRK6, GRN, HCK, HELZ2, HLA-A, HLA-B, ICAM1, IFNGR2, IL10RA,
IL4R, IRF5, ISY1-RAB43, KDM5C, KHNYN, KLF13, KLF16, LAMP1, LAPTM5, LGALS9, LILRB2, LILRB4, LITAF, LRP10, MAN2B1, MAP2K3, MAP3K11, MAPKAPK2, MED15, METRNL, MGAT1, MLLT6, MMP19, MOB3C, MOGS,
MSC, MVP, MYO1G, MYO9B, NADK, NBEAL2, NDOR1, NFKB1, NFKB2, NFKBIE, NINJ1, NLRC5, NUCB1, OGFR, PACSIN2, PARP10, PCNX3, PFKFB3, PHRF1, PIK3R5, PILRA, PIM3, PLAUR, PLEKHM2, PLEKHO2,
PML, PNPLA6, PPIF, PPP1R12C, PPP1R18, PPP6R1, PRKCD, PSAP, PTPN1, RAB35, RAB5C, RAPGEF1, RELB, REXO1, RHOG, RNF19B, RPS6KA1, SART1, SBNO2, SCAF1, SDF4, SEPTIN9, SF1, SH3BP1, SIGLEC1,
SLAMF7, SLC15A3, SMG5, SOCS1, SPHK1, SPI1, SQOR, SRC, STAT5A, STAT6, STK40, STXBP2, SUN2, SUPT6H, SZRD1, TAOK2, TAP1, TBC1D2B, TCIRG1, TEP1, TGFB1, TICAM1, TLN1, TMEM127, TMEM259,
TNFAIP2, TNFRSF14, TNFRSF1B, TNIP1, TOM1, TRAF1, TRAPPC10, TRAPPC14, TRIM25, TRIP10, TYK2, TYMP, U2AF2, UBALD2, UNC93B1, UPF1, USF2, VASP, WDR1, WDR81, XAB2, ZC3H12A, ZDHHC5, ZNF710, ZNF865
